# Cancer of Nasopharynx

Organism: Homo sapiens
Source: DisGeNET, all sources
Class: Neoplastic Process

Score 0.3 or more (9):
EGFR MMP2 CYP2A6 EDNRA MECOM NFKBIA RASSF2 WIF1 TNFRSF19

Score 0.1 to 0.3 (1):
- MUC5B (mucin 5B, oligomeric mucus/gel-forming)

Score below 0.1, mostly text-mined (135):
- CDKN2A (cyclin dependent kinase inhibitor 2A)
- GSTM1 (glutathione S-transferase mu 1)
- TP53 (tumor protein p53)
- GSTT1 (glutathione S-transferase theta 1)
- H3P10 (H3 histone pseudogene 10)
- MMP9 (matrix metallopeptidase 9)
- LOC108004545
- BCL2 (BCL2 apoptosis regulator)
- EGF (epidermal growth factor)
- ERCC1 (ERCC excision repair 1, endonuclease non-catalytic subunit)
- SMAD3 (SMAD family member 3)
- PIK3CA (phosphatidylinositol-4,5-bisphosphate 3-kinase catalytic subunit alpha)
- PIK3CB (phosphatidylinositol-4,5-bisphosphate 3-kinase catalytic subunit beta)
- PIK3CD (phosphatidylinositol-4,5-bisphosphate 3-kinase catalytic subunit delta)
- PIK3CG (phosphatidylinositol-4,5-bisphosphate 3-kinase catalytic subunit gamma)
- STAT3 (signal transducer and activator of transcription 3)
- VEGFA (vascular endothelial growth factor A)
- PDLIM7 (PDZ and LIM domain 7)
- SMUG1 (single-strand-selective monofunctional uracil-DNA glycosylase 1)
- MIR145 (microRNA 145)
- MIR20A (microRNA 20a)
- CNE-2
- AGER (advanced glycosylation end-product specific receptor)
- AKT1 (AKT serine/threonine kinase 1)
- ANXA2 (annexin A2)
- APC (APC regulator of Wnt signaling pathway)
- CCND1 (cyclin D1)
- BST2 (bone marrow stromal cell antigen 2)
- BTG1 (BTG anti-proliferation factor 1)
- CD44 (CD44 molecule (IN blood group))
- CDH1 (cadherin 1)
- CRP (C-reactive protein)
- EGR1 (early growth response 1)
- ERBB2 (erb-b2 receptor tyrosine kinase 2)
- ERCC2 (ERCC excision repair 2, TFIIH core complex helicase subunit)
- ETS1 (ETS proto-oncogene 1, transcription factor)
- EZH2 (enhancer of zeste 2 polycomb repressive complex 2 subunit)
- FOXO3 (forkhead box O3)
- FLNA (filamin A)
- FN1 (fibronectin 1)
- GATA4 (GATA binding protein 4)
- GSTP1 (glutathione S-transferase pi 1)
- HGF (hepatocyte growth factor)
- HLA-DRB4 (major histocompatibility complex, class II, DR beta 4)
- HLA-E (major histocompatibility complex, class I, E)
- HSPA4 (heat shock protein family A (Hsp70) member 4)
- HSP90AA1 (heat shock protein 90 alpha family class A member 1)
- IGF1 (insulin like growth factor 1)
- IGF1R (insulin like growth factor 1 receptor)
- IL6 (interleukin 6)
- CXCL8 (C-X-C motif chemokine ligand 8)
- IL10 (interleukin 10)
- IL12B (interleukin 12B)
- IL18 (interleukin 18)
- IRF7 (interferon regulatory factor 7)
- KIF2A (kinesin family member 2A)
- EPCAM (epithelial cell adhesion molecule)
- MDM2 (MDM2 proto-oncogene)
- MMP1 (matrix metallopeptidase 1)
- ABCC1 (ATP binding cassette subfamily C member 1 (ABCC1 blood group))
- MT2A (metallothionein 2A)
- NNMT (nicotinamide N-methyltransferase)
- NPAS2 (neuronal PAS domain protein 2)
- NPC1 (NPC intracellular cholesterol transporter 1)
- YBX1 (Y-box binding protein 1)
- PIGR (polymeric immunoglobulin receptor)
- PLK1 (polo like kinase 1)
- MAP2K7 (mitogen-activated protein kinase kinase 7)
- PVT1 (Pvt1 oncogene)
- RAB27B (RAB27B, member RAS oncogene family)
- RAD51 (RAD51 recombinase)
- MOK (MOK protein kinase)
- RBL2 (RB transcriptional corepressor like 2)
- RBP1 (retinol binding protein 1)
- RELA (RELA proto-oncogene, NF-kB subunit)
- RPA1 (replication protein A1)
- SAA1 (serum amyloid A1)
- SOX2 (SRY-box transcription factor 2)
- SPP1 (secreted phosphoprotein 1)
- SYT1 (synaptotagmin 1)
- TBX2 (T-box transcription factor 2)
- TNF (tumor necrosis factor)
- TRIP6 (thyroid hormone receptor interactor 6)
- XRCC1 (X-ray repair cross complementing 1)
- XRCC3 (X-ray repair cross complementing 3)
- CXCR4 (C-X-C motif chemokine receptor 4)
- TFPI2 (tissue factor pathway inhibitor 2)
- HMGA2 (high mobility group AT-hook 2)
- ARID1A (AT-rich interaction domain 1A)
- BAP1 (BRCA1 associated deubiquitinase 1)
- PPM1D (protein phosphatase, Mg2+/Mn2+ dependent 1D)
- HAT1 (histone acetyltransferase 1)
- TNFRSF10A (TNF receptor superfamily member 10a)
- PROM1 (prominin 1)
- SLIT2 (slit guidance ligand 2)
- MDC1 (mediator of DNA damage checkpoint 1)
- KIF20A (kinesin family member 20A)
- PDPN (podoplanin)
- IMMT (inner membrane mitochondrial protein)
- RAB18 (RAB18, member RAS oncogene family)
- SUN1 (Sad1 and UNC84 domain containing 1)
- NAA80 (N-alpha-acetyltransferase 80, NatH catalytic subunit)
- BBC3 (BCL2 binding component 3)
- PCDH17 (protocadherin 17)
- CD274 (CD274 molecule)
- F11R (F11 receptor)
- PHF20 (PHD finger protein 20)
- BPIFA1 (BPI fold containing family A member 1)
- LAPTM4B (lysosomal protein transmembrane 4 beta)
- ADAMTS9 (ADAM metallopeptidase with thrombospondin type 1 motif 9)
- TWSG1 (twisted gastrulation BMP signaling modulator 1)
- PRDM13 (PR/SET domain 13)
- GORASP1 (golgi reassembly stacking protein 1)
- MARCKSL1 (MARCKS like 1)
- WNK1 (WNK lysine deficient protein kinase 1)
- WLS (Wnt ligand secretion mediator)
- BCL2L12 (BCL2 like 12)
- OSCP1 (organic solute carrier partner 1)
- ARHGAP42 (Rho GTPase activating protein 42)
- IL23R (interleukin 23 receptor)
- MIR100 (microRNA 100)
- MIR203A (microRNA 203a)
- MIR21 (microRNA 21)
- MIR28 (microRNA 28)
- MIR299 (microRNA 299)
- MIR29C (microRNA 29c)
- MIR34B (microRNA 34b)
- MIR335 (microRNA 335)
- MIR346 (microRNA 346)
- MIR92B (microRNA 92b)
- IRAG1-AS1 (IRAG1 antisense RNA 1)
- HOTTIP (HOXA distal transcript antisense RNA)
- CCAT1 (colon cancer associated transcript 1)
- CASC9 (cancer susceptibility 9)
- LOC110806263

UMLS: C0238301
